# regulation of protein-containing complex assembly

Organism: Escherichia coli K-12
Source: Gene Ontology annotations
Aspect: biological process
Evidence codes: IDA direct assay

Any process that modulates the frequency, rate or extent of protein complex assembly.

Genes annotated directly (1):
- syd (SecY-interacting protein): acts upstream of or within, IDA PMID:19139097

Further genes annotated to more specific terms (3):
- sulA (cell division inhibitor SulA)
- nanR (DNA-binding transcriptional dual regulator NanR)
- slmA (nucleoid occlusion factor SlmA)

Identifier: GO:0043254
Parent terms: is a regulation of cellular component biogenesis; is a regulation of cellular component organization
Regulates: regulates protein-containing complex assembly
Child terms with annotated genes: negative regulation of protein-containing complex assembly (2); positive regulation of protein-containing complex assembly (1); regulation of protein polymerization (2)
